# vitamin D receptor signaling pathway

Organism: Gallus gallus
Source: Gene Ontology annotations
Aspect: biological process
Evidence codes: IEA electronic annotation; ISS sequence or structural similarity

A nuclear receptor-mediated signaling pathway initiated by vitamin D binding to an intracellular receptor of the nuclear receptor protein family, and ending with regulation of a downstream cellular process, e.g. transcription.

Genes annotated directly (3):
- PIM1 (Pim-1 proto-oncogene, serine/threonine kinase): involved in, IEA
- VDR (vitamin D (1,25- dihydroxyvitamin D3) receptor): involved in, IEA; ISS
- NCOA3 (nuclear receptor coactivator 3): involved in, IEA

Identifier: GO:0070561
Synonyms: intracellular vitamin D receptor signaling pathway; nuclear receptor-mediated vitamin D signaling pathway; VDR signaling pathway; vitamin D receptor signalling pathway
Parent terms: is a hormone-mediated signaling pathway; is a nuclear receptor-mediated signaling pathway; part of cellular response to vitamin D
